mitochondrial respiratory chain
Homo sapiens, Harmonizome dataset COMPARTMENTS Text-mining Protein Localization Evidence Scores

The protein complexes that form the mitochondrial electron transport system (the respiratory chain), associated with the inner mitochondrial membrane. The respiratory chain complexes transfer electrons from an electron donor to an electron acceptor and are associated with a proton pump to create a transmembrane electrochemical gradient. (Gene Ontology, GO_0005746)

Set type: cellular component
Association: protein-cellular component associations from automated text-mining of biomedical literature
Measurement: association by text-mining

Genes (272):
SOD2, NDUFA1, CS, UQCRFS1, DECR1, CAT, SDHC, SDHD, SURF1, SDHB, SDHA, COQ2, UQCRB, GPX1, DHODH, GPX4, GPX5, ACO2, NDUFA5, NDUFA13, PDSS2, FXN, TFAM, BCS1L, SDHAF1,
SCO2, HIF1A, UQCRQ, UQCRC2, ETFDH, TTC19, NDUFS4, NDUFS7, UQCR10, UCP2, ROMO1, GPD2, GAPDH, CASP3, COQ9, MXD3, COX5B, BOLA3, HCCS, NDUFS8, PRDX5, INS, UQCRC1, COX6C, NDUFA8,
NDUFA9, NDUFV2, LYRM7, CRYZ, PPARG, NDUFS1, NDUFS6, NDUFS3, AARS2, NDUFV1, NDUFS2, ATP5PO, COX10, COX17, COX20, NDUFB6, COX5A, COX4I1, YARS2, NOS3, NOX4, FGF21, DNAH8, COX11, NRF1,
COX15, RMND1, MDH2, MDH1, AIFM1, RARS2, POLG, COQ7, SLC25A22, NFU1, GSR, PGLS, PUS1, COX7A1, CASP9, COX6B2, NQO1, CYC1, BAX, TNF, COX4I2, ATP4B, COA6, FASTKD3, FASTKD1,
MAOB, COX8C, SCO1, COQ3, RTN4IP1, COA5, ISCU, TEAD2, TRMU, UQCR11, MRPS22, RBM41, COQ4, HMOX1, UCP3, TXN, CHCHD6, TK2, COX16, ADCK2, SIRT1, FES, FASTKD2, COQ8B, PHB1,
COQ6, COX6A1, UCP1, PPARGC1A, NADK2, COA3, NDUFAF1, NDUFB1, DUOX2, COXFA4, AKT1, OGDH, SIRT3, IGLL5, CDSN, HSD3B2, ATP12A, COX19, ATP4A, NDUFS5, OLFML3, PARP1, CYP2E1, AIFM2, MPV17,
HADH, YARS1, CPT2, DGUOK, TYMP, HIBCH, ATP5PB, MIR210, HTT, PHB2, L2HGDH, TP53, GUCY2C, SDHAF2, MTOR, MRPL40, SLC25A1, NPR1, NOX1, DUOX1, FH, MRPS16, FBXL4, JUN, NDUFB7,
MB, NDUFA6, CLK1, IDH2, SUCLA2, MMD, ELANE, NOS2, GATB, FDXR, ECSIT, CP, ATIC, CHCHD4, BCL2, COX7B, PDHA1, VARS1, CYP17A1, DDT, CHKB, CTU1, ABCB5, MTRFR, SESN3,
COX7A2, CRTC3, EIF2A, SLC25A11, PTCD1, MTO1, SPATA21, CYBB, GSTA1, SAMHD1, ZDHHC8, UCN, ERAL1, GSX2, BCL2L11, NUDT5, MMACHC, ATP5MC2, SUOX, TRIT1, ESR2, ATP5MC1, KCNA5, ATP5IF1, PPARGC1B,
IFNB1, SUCLG1, SLC2A1, PYGM, AFG3L2, PLA2G1B, HMOX2, NPTX2, NDUFAF5, HAP1, MFN2, GSTA4, VEGFA, DHX9, CYGB, FBXO44, SLC5A3, TARS2, SLC22A4, PRELID1, MT-ATP8, NDUFA11, TXNRD1, COX6A2, BCL2L1,
NUAK1, INSR, HSPA4, TFB2M, IGF2BP2, PRKAA1, LIPT1, GOT2, DDX46, FOXRED1, PGC, LRRK2, MAPK8, STAT3, PTGS2, GCLC, FSTL1, ARHGAP6, CREB1, SIGLEC8, GSTA3, TAFAZZIN
